Organism: Xenopus tropicalis
Source: Gene Ontology annotations
Aspect: biological process
Evidence codes: IEA electronic annotation

Genes annotated directly (1):
- nat10 (N-acetyltransferase 10 (GCN5-related)): acts upstream of or within, IEA

Further genes annotated to more specific terms (160):
eri1, pes1, mtrex, nsa2, bop1, trmt112, gtf3c2, rexo5, nol11, mrto4, LOC116406508, xrn1, utp18, riok3, rps21, rps27, sde2, las1l, nop53, ppan, tfb1m, pih1d2, exosc5, utp11, wdr55,
rpl7a, ddx1, gemin4, emg1, exosc8, mettl15, wdr36, imp4, rrp8, mettl5, pih1d1, riok1, ddx10, mettl16, taf1b, nop14, rpl7l1, esf1, ddx21, rpusd2, pwp2, LOC100488585, gtf3c1, mphosph6, dcaf13,
wdr53, wdr12, nop2, rps27l, nob1, rps13, rpsa, c1d, rbm34, nsun3, nop10, wdr18, riok2, eri3, rps19, imp3, pop5, XB5934250, rrp7a, mettl25b, gar1, wdr3, mrm2, urb1, srfbp1,
rrp1b, pop4, eif6, snu13, rps7, tfb2m, nsun6, lyar, rps28, tbl3, ybey, fdxacb1, nol9, tsr2, pin4, kri1, bysl, rpl35, rpp40, drosha, utp4, rbfa, ddx52, pwp1, utp6,
exosc6, rpusd4, rpf1, tcof1, pdcd11, nsun5, rpl37, dhx37, bud23, mak16, abt1, rpf2, utp25, exosc10, LOC116408633, exosc7, gtf3c5, wdr43, utp14a, LOC116410964, brix1, exosc3, znhit6, fbl, dkc1,
exosc9, rps16, dimt1, mphosph10, dis3, pak1ip1, ddx18, nhp2, sart1, ftsj3, pelp1, nol10, nol6, wdr46, LOC116408634, tsr3, rpl7, rcl1, utp15, exosc4, lsm6, slx9, utp3, bms1, ebna1bp2,
zcchc4, dis3l, rpusd1, rrp15, pop7, eri2, polr1a, exosc2, LOC101733645, nop9

GO term: rRNA metabolic process
The chemical reactions and pathways involving rRNA, ribosomal RNA, a structural constituent of ribosomes.
Identifier: GO:0016072
Synonyms: rRNA metabolism
Parent terms: is a RNA metabolic process
Child terms with annotated genes: rRNA processing (150); rRNA transcription (6); rRNA catabolic process (9)
